Organism: Homo sapiens
Source: ChEA3 tissue library, upper GI
Content: genes co-expressed with the factor in samples of this tissue

Co-expressed genes (300):
ZDHHC19 SERPINA9 ASIC5 RP11-12A20.10 FDCSP OR52E7P RP11-601H16.1 PIP RNF7P1 OR10W1 PIGCP2 FAM8A4P RP11-251G23.2 RP11-552J9.1 OR4D6 IGHV3-35 RAP1BP3 RP11-14I17.1 UGT2B29P RPL34P22 OPTC TRDJ3 NDUFS6P1 GPR6 MICOS10P3
RP11-277I20.2 FAF2P1 RP11-794P6.2 RP4-733B9.1 TBX15 UQCRFS1P3 GPR143YP RP11-1267H10.3 RP11-17G11.1 OR2L1P RPS20P25 MTND4LP10 CCL17 RP11-31H5.1 RPS3AP40 PRAME RP11-447H19.2 TDO2 PRSS21 RP11-566H16.1 MRPS21P9 DMRT3 AVP ADORA2BP1 RP3-509I19.1
CCL7 MAGEA6 MAGEA4 CSF3 MAGEA9 MAGEA1 TSPY11P IRGC CCL13 MMP9 CCL18 MAGEA9B NAMPT RP3-406A7.5 CT45A3 CCL20 CTAG2 RP11-79C6.1 CXCL1 PRKACG NDUFA5P6 MMP12 CXCL5 PTCRA VN1R91P
RP11-529J17.5 RP11-393B14.2 KRT8P22 RP11-566K19.9 ABCA4 RP4-631H13.5 KRTAP13-2 ATP12A TREM1 RP11-546B8.1 RNASEH1P1 RBMY1A3P AC002429.4 RP11-415I12.2 RP11-434C1.6 CXCL8 RP11-816B4.1 OR6K5P TRAV13-1 AQP9 NIFKP9 GGT5 OR8G5 RNASEH1P2 VN1R92P
FCGR3A HHIPL2 U82695.5 CXCL9 FAM90A17 RP11-146F11.2 PTGER4P2 TMIGD3 TSKS USP9YP32 USP9YP7 MME HSD11B1 RP11-153M7.1 NNMT CTSL AC009238.6 AC080125.1 C1GALT1P2 AC006427.2 GSTM3P1 DUX4L8 KIR3DL2 GBP7 APOE
AP000351.3 RP11-407A16.1 CTSB RP11-428O23.1 C20orf141 HJV CT45A1 AC006335.2 MAGEA2B BHLHA9 GGTLC4P AC208162.1 AC225828.1 AC254847.1 AC079325.6 UBE2V1P5 AP000593.5 XXBAC-BPG541D20.6 ATP6V1G1P2 U82695.9 IGLVI-42 MARCO AC092580.2 CNGA4 TP53TG3GP
MMP7 RPL7P27 SYCE3 GPR84 NDUFS5P1 RP11-341G5.2 RP11-1198D22.1 CTB-52I2.3 LYPD2 MAGEA11 RP11-1029M24.4 RP11-793I11.1 COL7A1 XXBAC-BCX360G3.2 XXBAC-BPG554J19.2 RP11-345I18.1 PRAMEF18 COL6A3 FAM197Y6 GLT6D1 TRAV17 ZP1 OR7E161P CXCL3 CXCL2
HMGB3P5 CCN4 TRBV28 FCGR1CP CD80 AC067940.1 KYNUP2 HK3 FTH1 KRT71 MTND6P20 C5orf46 AC000095.9 TRAV14DV4 COL6A2 RP11-667M19.4 CSAG4 C5orf58 IL6 CLEC5A MT1P1 FERMT3 RP11-185N2.1 CCR8 CTC-311G1.1
COL5A3 CD163 ALOX15P2 BTBD6P1 RP4-738P11.3 GGT4P RP11-53M11.5 HCLS1 C1S KIR2DS4 SCPEP1 LIPI RP11-183C12.1 VN1R96P TRAV9-2 RP11-536C10.13 HMGN1P34 OR11H4 IRX6 CCL23 SPP1 TBL1YP1 TRBV20-1 RPS20P10 RFC3P1
RP5-860F19.8 PPBP POU5F1P3 MSLN SLAMF8 CTTN CCL24 TRPC2 IL1B IGFBP1 ROS1 LAPTM5 NPTX2 FPR2 IL7R LIF SEPTIN4 AP001258.5 LCN2 RP11-537H15.4 RP11-357E16.1 C1R TP53TG3F IGHVII-1-1 TREML3P
CT45A6 CT476828.1 CT476828.10 CT476828.12 CT476828.13 CT476828.14 CT476828.15 CT476828.16 CT476828.17 CT476828.18 CT476828.19 CT476828.2 CT476828.23 CT476828.24 CT476828.25 CT476828.3 CT476828.4 CT476828.6 CT476828.7 CT476828.8 CT476828.9 MRPL45P1 TNFRSF18 PPP1R12BP1 OR52K1
TRAV27 TNFAIP3 DUX4L1 DUX4L2 DUX4L3 DUX4L5 DUX4L6 OR6C2 KRT83 CTSZ RP11-885L14.1 CD68 RTL3 SPI1 SHC1 OBP2B CCL15-CCL14 RP11-409C19.2 TAF9P3 RP11-495P10.9 AL008723.1 IGFBP3 CSF2 BNIP3P18 FPR3

Transcription factor: ALX1 (ALX homeobox 1)
